# vegetative growth: increased (sirolimus)

Organism: Saccharomyces cerevisiae S288C
Source: Saccharomyces Genome Database phenotype annotations

Genes whose perturbation gives this phenotype (1):
- TOR2 (phosphatidylinositol kinase-related protein kinase TOR2): unspecified, classical genetics, growth defects associated with rapamycin treatment in wt strains are abrogated in the TOR2-1 mutant  PMID:39241621

Parent terms: is a vegetative growth: increased
